# AREG

Organism: Homo sapiens
Source: miEAA, NPInter mature

microRNAs (15):
hsa-miR-497-3p, hsa-miR-218-2-3p, hsa-miR-424-3p, hsa-miR-16-1-3p, hsa-miR-103a-2-5p, hsa-miR-616-3p, hsa-miR-522-3p, hsa-miR-15b-3p, hsa-miR-513a-3p, hsa-miR-224-3p, hsa-miR-34a-3p, hsa-miR-195-3p, hsa-miR-107, hsa-miR-15a-3p, hsa-miR-922
